Kinase: STK3 (serine/threonine kinase 3)
Species: Homo sapiens
Database: KEA3, STRING library
Content: functional partners from STRING

Associated proteins (576):
A1BG-AS1, ACACA, ADCY10, ADCY9, ADCYAP1, ADORA2A, ADORA2B, AFDN, AJUBA, AK3, AK4, AKT1, AKT2, AKT3, AKTIP, AMOTL1, AMOTL2, APPL1, ARAF, ARHGEF6, ARHGEF7, ATG4B, AURKA, AURKB, AURKC,
BAK1, BCL2L13, BECN1, BIRC2, BIRC3, BIRC5, BIRC6, BIRC7, BIRC8, BLK, BMP2, BMP4, BOK, BRAF, BRSK1, BRSK2, BTRC, CAMK1, CAMK1D, CAMK1G, CAMK2D, CASP2, CASP3, CASP6, CASP7,
CBX2, CBX4, CBX6, CBX7, CBX8, CCBE1, CCDC120, CCNB1, CCNB2, CCND3, CCNE1, CCNE2, CCT3, CCT4, CCT5, CCT8, CD9, CDC37, CDC42, CDH23, CDK1, CDK10, CDK14, CDK15, CDK16,
CDK17, CDK18, CDK2, CDK3, CDK4, CDK6, CDK7, CDKL1, CDKL2, CDKL4, CDKN1A, CHEK2, CHP1, CHRM2, CHRNA5, CLK2, CNKSR1, CNTLN, CORO1A, CORO1B, CORO1C, CORO2A, CORO2B, CORO6, CPQ,
CRB1, CRB2, CRB3, CRIP1, CRIP2, CRIP3, CROCC, CRYBG1, CSNK1D, CSNK1E, CSRP1, CSRP2, CSRP3, CST2, CTNNB1, CTTNBP2, CTTNBP2NL, DAPK2, DAPK3, DAXX, DCHS1, DCHS2, DCPS, DCTN6, DHH,
DIAPH1, DKK1, DKK2, DKK3, DKK4, DLG1, DLG2, DLG3, DLG4, DLX1, DNAJA2, DNAJC6, DOCK4, DRC10, DST, DSTN, DUSP3, DYRK2, EEA1, EFL1, EGF, EGFR, EIF4EBP1, EIF5A, ENAH,
ERBB2, ERBB3, ERBB4, ERBIN, ESM1, EVL, EZR, FAM53B, FASLG, FASTKD4, FAT4, FBLIM1, FBXW11, FGF13, FGFR1OP2, FGGY, FJX1, FNBP1, FOXO1, FOXO3, FRK, FRMD1, FRMD4A, FRMD4B, FRMD6,
FRMPD2, FYN, FYRD1, FZD10, FZD3, FZD4, FZD6, FZD9, GAD1, GAK, GCN1, GFER, GIT1, GIT2, GLI1, GLI2, GLI3, GOLGA6L2, GPR21, GPR52, GSK3B, H1-0, H2AC12, H2AC13, H2BC21,
HACE1, HAUS1, HCK, HEMGN, HERC4, HOXB2, HPGDS, HRAS, HTR2C, IHH, INAVA, IRAK4, ITPKB, JAG1, JAG2, JUN, KARS1, KCNS1, KIF2C, KIF3B, KIN, KLF16, KLF9, KMT2C, KMT2D,
KRAS, LAPTM4A, LATS1, LATS2, LCAT, LCK, LIMA1, LIMD1, LIMD2, LLGL1, LLGL2, LMF1, LPP, LRRC1, LRRC45, LRRC7, LRRK2, LTV1, LYN, MAGI1, MAGI2, MAGI3, MAGIX, MAP1B, MAP1S,
MAP3K8, MAP4K5, MAPK1, MAPK10, MAPK11, MAPK12, MAPK13, MAPK14, MAPK15, MAPK3, MAPK8, MAPK8IP3, MAPK9, MAPKAPK2, MAPKAPK3, MAPKAPK5, MARK1, MARK2, MARK3, MAST1, MBP, MDH2, MEGF10, MEGF11, MEGF6,
MELK, MICAL1, MICAL2, MICAL3, MKNK2, MNT, MOB1A, MOB1B, MOB2, MOB3A, MOB3B, MOB3C, MOB4, MOS, MSN, MST1, MUC7, MYC, MYLK4, MYO1A, MYO1B, MYO1C, MYO1D, MYO1G, MYO1H,
NAIP, NCOA6, NDUFA6, NEDD4, NEK2, NEK3, NEK6, NEK7, NEK9, NF1, NF2, NIM1K, NOB1, NOL10, NOTCH1, NOTCH2, NOTCH2NLA, NOTCH3, NOTUM, NPHS1, NRAS, NRBP1, NRBP2, NRDC, NRG2,
NRG3, NRG4, NSUN5, NUAK1, NUAK2, OXSR1, P3H1, PAK1, PAK2, PAK3, PAK4, PALS1, PARD3, PARD6B, PARD6G, PBX1, PBX2, PBX3, PBX4, PCDH17, PCIF1, PCMT1, PDCD10, PDE6A, PDIK1L,
PDPK1, PEAR1, PHKA2, PHKG1, PHKG2, PHLPP1, PIM1, PIM2, PIM3, PKIG, PLA2G15, PLK1, PNCK, PPP1R14B, PPP2CA, PPP2CB, PPP2R1A, PPP2R1B, PPP2R2A, PPP2R2B, PPP2R2C, PPP2R2D, PPP3R2, PPP5C, PPP5D1P,
PRKAA1, PRKAA2, PRKACA, PRKACB, PRKACG, PRKAR1A, PRKAR1B, PRKAR2A, PRKAR2B, PRKCI, PRKG1, PRKG2, PRKX, PRLHR, PRMT1, PRPSAP1, PSKH1, PSKH2, PTEN, PTPN13, PTPN14, PTPN21, PTPN3, PTPN4, PUM1,
PUM2, RAF1, RAP1B, RASSF1, RASSF2, RASSF3, RASSF4, RASSF5, RASSF6, RBM12, RBM12B, RBPJ, RBPJL, RCAN1, RCAN2, RCAN3, RDX, RHOA, RHOB, RHOC, RIMS4, RIOK2, RIPK3, RNF8, RPS4X,
RPS6KB1, RPS6KB2, S100A2, S100A4, SAT2, SAV1, SCARF1, SCARF2, SCRIB, SDHB, SERINC2, SERINC3, SETBP1, SF3A3, SGK1, SGK2, SGK3, SHC4, SHH, SHROOM1, SHROOM2, SHROOM3, SIK2, SIKE1, SKP2,
SLC25A3, SLC50A1, SLMAP, SMAD1, SMAD2, SMAD3, SMAD5, SMAD9, SMARCA2, SMARCA4, SNCAIP, SPAG9, SPINK9, SPRED1, SPRED2, SPRED3, SRC, SSNA1, STAB1, STAB2, STAT2, STAT5A, STAT5B, STK11, STK17B,
STK24, STK25, STK26, STK32A, STK32B, STK32C, STK33, STK38, STK38L, STK39, STK4, STRADA, STRADB, STRIP1, STRIP2, STRN, STRN3, STRN4, TAF11, TAF13, TAFAZZIN, TAOK1, TAOK2, TAOK3, TCF7L2,
TCP1, TEAD1, TEAD2, TEAD3, TEAD4, TECPR2, TEN1-CDK3, TFPT, THAP12, TMA16, TNFAIP6, TNK1, TNK2, TP63, TP73, TRAF3IP3, TRAK2, TRIP12, TRIP6, TSC22D1, TSC22D2, TSC22D3, TSC22D4, TSPYL1, TSR3,
TSSK1B, TSSK2, TSSK3, TSSK4, TSSK6, TST, UBA1, UBA6, UBA7, UBR5, UFC1, UFM1, UNC45A, USP36, USP42, USP7, VASP, VCPKMT, VGLL4, VPS25, WBP2, WBP2NL, WFDC5, WNT1, WNT2,
WNT2B, WNT3, WNT3A, WNT4, WNT5A, WNT5B, WNT9A, WNT9B, WTIP, WWC1, WWC2, WWC3, WWP1, WWTR1, XIAP, XPNPEP1, YAP1, ZBED1, ZIM2, ZMYM4, ZNF133, ZNF418, ZNF420, ZNF618, ZNF695,
ZYX
